Organism: Homo sapiens
Source: ChEA3 tissue library, lymphatic
Content: genes co-expressed with the factor in samples of this tissue

Co-expressed genes (300):
CFAP52, RAB6C, RDH11, EXPH5, PATE3, NF1P2, BROX, RP11-32B5.2, NF1P1, OR13H1, OR8A2P, BTBD8, PPP3CA, PRKACB, POTEE, OR52E4, RP11-566K19.8, TUFMP1, OR8G5, GAGE1, RLN1, VCY, VCY1B, GAGE2A, BX255923.2,
GPR158, MAGEA2, NF1P9, BDP1, AACSP1, MAGEA3, MAGEA12, CNTNAP4, EPHA6, HTR2C, IGHV1OR15-6, GAGE12F, GAGE12G, RP11-20I6.1, PHF2P2, ZNF648, AC142525.1, RP11-137L10.5, RP11-498E11.2, RP11-419C19.3, TP53TG3F, OR7E96P, AC133551.1, GRK1, RP11-744O11.2,
ZBBX, HMGN1P12, CARS1P2, TMEFF2, USP24P1, POTEI, ZNF519P3, EEF1B2P8, RP11-566K19.11, ARHGEF26, OR8D1, USP54, TNFRSF19, OR52E7P, CSAG1, EFL1P2, RP11-429A20.2, GTF2IP3, STEAP2, RP11-810K23.9, OR8G1, CARTPT, MME, RP11-526D8.7, OR8G3,
NKX3-1, STX19, UBTFL9, COX7B2, DBT, RP11-810K23.10, OR8F1P, CSAG4, CTC-535M15.1, BCAP31P1, HOXB13, OR8B4, CH17-38B12.4, OR8B8, RP11-341D18.2, MAGEA6, RP11-419C19.1, RP11-341B24.3, NAALADL2, OR8B2, FOXA1, GTF2H2, SACK1A, RP11-1J11.1, ZNF519P2,
TMEM125, DNASE2B, GAGE13, ARHGAP42P1, SYCE3, POTEC, AMELX, TTC6, NBEAP1, NXF2, DEFB126, RP11-476J6.1, SLC4A4, OR8B3, VDAC2P1, IL1RAPL1, POTEB, MAGEC2, MARVELD2, ZG16B, PAGE1, CXADRP2, ANKRD34C, TMPRSS11F, USP46,
AC009237.2, DHRS7, RP11-15B17.2, FBXL17, CFAP69, USP43, RP11-478B11.2, AC124312.1, OR8D2, OR52Q1P, OR8B1P, CCDC172, OR13K1P, FRMPD2, RAB6D, CSMD1, ZNF121, RP11-678L1.1, PPFIA2, OR8B12, EGF, PRKAA1, RP3-406A7.5, TSPYL1, MAGEA2B,
ANK3, UGT2B25P, CNTN5, RP11-241F15.3, LRP1B, GPRIN2, SP9, DEUP1, SDAD1P1, AC000367.1, OR11J2P, AP1M2, BX072566.1, TTLL6, STEAP1, RBBP8NL, RP11-928F19.3, CYP2C19, RPS26P5, ADAM18, TP53TG3B, MAOA, TECRL, LRBA, RNF225,
POTEJ, CARMIL1, CYP4F30P, RP11-285M22.2, CCDC60, CYP4F27P, RIT2, RP11-400G3.3, RP11-1084J3.3, GARIN6, TSNAX, ARFGEF3, CREB3L4, AR, RP1-27C22.1, CHRM1, CTC-830E23.1, RP11-241F15.10, OR8G2P, LDHAL6EP, NAA11, TGM6, RPS6KA6, RP11-497H16.8, C1orf116,
KB-1562D12.3, TRIM13, KLHL1, RP11-299A16.1, TSPAN16, FOXD4L4, MIA3, ACACA, RANBP3L, IMPG1, AC018865.11, KLKP1, XAGE1A, NEDD4L, ARHGAP6, HS3ST1, SLC30A4, GRM3, RP11-420A21.1, ACCSL, RP11-1081M5.3, OR13C2, RAB6C-AS1, RP11-536C10.20, CTA-444M12.3,
ENDOD1, KLK4, RP11-140C18.2, TUBA3GP, AC018865.5, ADGRV1, SENP7, PLA2G4F, OR8B7P, ZNF613, RP11-631M21.7, RP11-846F4.10, GTF2H5, SVIP, CHCHD4P5, OCLN, ELMOD2, SNX18P2, RPL12P20, UBE2FP1, KCNN2, WDR72, CLDN8, RP11-268G12.2, AMD1,
PRKD1, RP11-548K12.3, CYP4F62P, PATE1, GALNTL5, IL38, SLC22A8, EPB41L4B, RP11-154D6.2, NCAM2, SPDEF, CACNA1A, LENEP, FOLH1, USP41P, TRIM53AP, RP11-439M15.1, OR11J5P, ARIH1, SHOX, FOLH1B, SLC60A2P1, PAN3, POTEF, RP11-104C4.6,
BNIP3P39, RP11-38O23.4, OR52E6, MIXL1, KCNIP4, CDRT15P10, CDK19, RP11-500K19.2, RP11-346C16.6, MAP9, RP11-512G4.1, OR13C5, AKAP8P1, RP11-10G15.4, SACK1C, ZNG1E, UGT2B24P, SI, MLLT3, SLC25A48, AC136352.3, NTNG1, RP11-277I20.2, OR4F7P, APOBEC3D

Transcription factor: PRDM9 (PR/SET domain 9)
